# hydrogen peroxide catabolic process

Organism: Homo sapiens
Source: miEAA, miRPathDB GO Biological process mature

microRNAs (1):
- hsa-miR-153-3p
